hematopoietic progenitor cell differentiation (GO:0002244)
Rattus norvegicus, miEAA, GO Annotations indirect mature

microRNAs (9):
- rno-miR-29a-3p
- rno-miR-193b-3p
- rno-miR-30c-5p
- rno-miR-30b-5p
- rno-miR-34a-5p
- rno-miR-34a-3p
- rno-miR-30a-5p
- rno-miR-129-5p
- rno-miR-181a-5p
